GO0000281 cytokinesis after mitosis
Homo sapiens, miEAA, miRWalk GO mature

microRNAs (39):
hsa-miR-93-5p hsa-miR-135b-5p hsa-miR-215-5p hsa-miR-331-3p hsa-miR-589-3p hsa-miR-9-5p hsa-miR-106a-5p hsa-miR-192-5p hsa-let-7e-5p hsa-miR-193b-3p hsa-miR-222-3p hsa-miR-16-5p hsa-miR-186-5p hsa-miR-101-3p hsa-miR-92b-3p hsa-miR-210-3p hsa-miR-195-5p hsa-miR-505-3p hsa-miR-26a-5p hsa-miR-1301-3p hsa-let-7b-5p hsa-miR-34a-5p hsa-miR-106b-3p hsa-miR-148a-3p hsa-miR-615-3p
hsa-miR-125b-5p hsa-miR-374a-5p hsa-miR-135a-5p hsa-miR-423-3p hsa-miR-21-5p hsa-miR-23a-3p hsa-miR-375-3p hsa-miR-27a-3p hsa-miR-221-3p hsa-miR-106b-5p hsa-let-7a-5p hsa-miR-183-5p hsa-miR-155-5p hsa-miR-197-3p
